familial benign fleck retina
Homo sapiens, Rat Genome Database disease ontology annotations

A retinal disease characterized by a striking pattern of diffuse, yellow-white, fleck-like lesions extending to the far periphery of the retina but with no apparent visual or electrophysiologic deficits that has material basis in homozygous or compound heterozygous mutation in the PLA2G5 gene on chromosome 1p36.13.

Identifier: DOID:0111677
Synonyms: FAMILIAL BENIGN FLECKED RETINA; FRFB; PLA2G5-RELATED DISORDERS
Parent terms: is a autosomal recessive disease; is a retinal disease; is a Hereditary Eye Diseases
Evidence codes: EXP inferred from experiment; IAGP association of genotype and phenotype

Genes annotated directly (1):
- PLA2G5 (phospholipase A2 group V): EXP from CTD; IAGP from ClinVar; IAGP from OMIM; 1 more
